# Microphthalmia-retinitis pigmentosa-foveoschisis-optic disc drusen syndrome ORPHA:251279

Organism: Homo sapiens
Source: Enrichr library Orphanet Augmented 2021
Set type: genes associated with a disease
Resource: http://www.orphadata.org/

Genes (101):
- SGIP1 (SH3GL interacting endocytic adaptor 1)
- SULF1 (sulfatase 1)
- ZNF521 (zinc finger protein 521)
- C1QTNF5 (C1q and TNF related 5)
- DOK5 (docking protein 5)
- ADAMTSL1 (ADAMTS like 1)
- FBN1 (fibrillin 1)
- REXO1L6P (REXO1 like 6, pseudogene)
- COL11A1 (collagen type XI alpha 1 chain)
- ADAM33 (ADAM metallopeptidase domain 33)
- NTM (neurotrimin)
- LRIT1 (leucine rich repeat, Ig-like and transmembrane domains 1)
- ABCA4 (ATP binding cassette subfamily A member 4)
- CRYAB (crystallin alpha B)
- LTBP2 (latent transforming growth factor beta binding protein 2)
- OPCML (opioid binding protein/cell adhesion molecule like)
- GOLGA2P1 (GOLGA2 pseudogene 1)
- SLIT3 (slit guidance ligand 3)
- RUNX1T1 (RUNX1 partner transcriptional co-repressor 1)
- ELN (elastin)
- PCDHGA3 (protocadherin gamma subfamily A, 3)
- HHIPL1 (HHIP like 1)
- PODN (podocan)
- PDE1C (phosphodiesterase 1C)
- PENK (proenkephalin)
- HSPB7 (heat shock protein family B (small) member 7)
- GDF6 (growth differentiation factor 6)
- CNRIP1 (cannabinoid receptor interacting protein 1)
- PDGFRB (platelet derived growth factor receptor beta)
- U82695
- TRPM3 (transient receptor potential cation channel subfamily M member 3)
- FLRT2 (fibronectin leucine rich transmembrane protein 2)
- SSC5D (scavenger receptor cysteine rich family member with 5 domains)
- GSX2 (GS homeobox 2)
- NAV3 (neuron navigator 3)
- CNGA3 (cyclic nucleotide gated channel subunit alpha 3)
- SLC22A8 (solute carrier family 22 member 8)
- CCDC80 (coiled-coil domain containing 80)
- PRRX1 (paired related homeobox 1)
- BMPER (BMP binding endothelial regulator)
- MMP2 (matrix metallopeptidase 2)
- PHLDB1 (pleckstrin homology like domain family B member 1)
- COL1A2 (collagen type I alpha 2 chain)
- DKK3 (dickkopf Wnt signaling pathway inhibitor 3)
- TNS2 (tensin 2)
- OC90 (otoconin 90)
- NACAD (NAC alpha domain containing)
- FAP (fibroblast activation protein alpha)
- PCARE (photoreceptor cilium actin regulator)
- ADGRL4 (adhesion G protein-coupled receptor L4)
- RAX (retina and anterior neural fold homeobox)
- FBXL7 (F-box and leucine rich repeat protein 7)
- RHOJ (ras homolog family member J)
- PCDHGA12 (protocadherin gamma subfamily A, 12)
- ROBO4 (roundabout guidance receptor 4)
- CDH11 (cadherin 11)
- CPXM2 (carboxypeptidase X, M14 family member 2)
- ANGPTL2 (angiopoietin like 2)
- SLC22A6 (solute carrier family 22 member 6)
- CLDN11 (claudin 11)
- PDGFRA (platelet derived growth factor receptor alpha)
- LOX (lysyl oxidase)
- ITGA11 (integrin subunit alpha 11)
- LMOD1 (leiomodin 1)
- FLNC (filamin C)
- KIAA1755 (KIAA1755)
- GDF5 (growth differentiation factor 5)
- ADGRA2 (adhesion G protein-coupled receptor A2)
- DDR2 (discoidin domain receptor tyrosine kinase 2)
- MYLKP1 (myosin light chain kinase pseudogene 1)
- LAMA4 (laminin subunit alpha 4)
- MFRP (membrane frizzled-related protein)
- RGS11 (regulator of G protein signaling 11)
- SCN10A (sodium voltage-gated channel alpha subunit 10)
- P3H3 (prolyl 3-hydroxylase 3)
- EFEMP1 (EGF-like fibulin extracellular matrix protein 1)
- NXPH3 (neurexophilin 3)
- NFATC4 (nuclear factor of activated T cells 4)
- COL8A1 (collagen type VIII alpha 1 chain)
- SLC39A12 (solute carrier family 39 member 12)
- NOX4 (NADPH oxidase 4)
- CPT1C (carnitine palmitoyltransferase 1C)
- PCDHGB7 (protocadherin gamma subfamily B, 7)
- CLEC14A (C-type lectin domain containing 14A)
- WFIKKN2 (WAP, follistatin/kazal, immunoglobulin, kunitz and netrin domain containing 2)
- HSPB6 (heat shock protein family B (small) member 6)
- MASP1 (MBL associated serine protease 1)
- MEDAG (mesenteric estrogen dependent adipogenesis)
- THY1 (Thy-1 cell surface antigen)
- MAB21L1 (mab-21 like 1)
- BGN (biglycan)
- TMEM35A (transmembrane protein 35A)
- COL8A2 (collagen type VIII alpha 2 chain)
- FOXC2 (forkhead box C2)
- NID2 (nidogen 2)
- EFEMP2 (EGF-like fibulin extracellular matrix protein 2)
- GALNT15 (polypeptide N-acetylgalactosaminyltransferase 15)
- COLEC12 (collectin subfamily member 12)
- RGS4 (regulator of G protein signaling 4)
- HSPB2 (heat shock protein family B (small) member 2)
- JCAD (junctional cadherin 5 associated)
